# modulation of chemical synaptic transmission

Organism: Homo sapiens
Source: Harmonizome dataset SynGO Synaptic Gene Annotations
Set type: biological term
Association: gene-biological terms associations from curated gene annotations
Measurement: association by literature curation

Genes (99):
SYNPR ARHGAP44 MYO5B ARRB2 KCNN2 UBE2I NCAN IQSEC2 P2RX3 PLCB4 CDH2 NLGN4X DNM1 MAPK3 DGKE RPS6KB1 FYN CFL1 PCDH8 RGS14 UBE3A CNTNAP4 MAPK8 WNT5A PFN2
PRKAR2B GLRA2 AKAP12 CHMP2B PPP1R9A NRG3 PTPRD SYP EPHB1 DGKB BAIAP2 LRRC4C TRIO PACSIN2 PFN1 NXPH1 GRM5 L1CAM CPEB1 CAMKV PRKAR1B DLGAP1 TUBB2B BAIAP3 STX3
HNRNPK SYNGAP1 WNK1 DLGAP3 TRPC1 NXPH4 GNAI2 ABR LRFN2 CDH11 VGF EPHA7 SYNGR1 PTPRS PTPRA BTBD9 CDKL5 TNR ADCY8 RTN4 PTN BCR SLC6A6 SHANK1 IGSF8
GABRR1 PLPPR4 LRRC4 NCAM1 MAPK9 PDE4A NOL3 AKAP7 ROR2 PLCG1 ITGB1 VPS35 SHANK3 PAFAH1B1 JAK2 PRKAR2A STAT3 GPER1 NTNG1 STAU1 DLGAP2 NTNG2 WNT3A ADCY1
